GO term: protein localization to microtubule plus-end
Species: Rattus norvegicus
Database: Gene Ontology annotations
Description: A process in which a protein is transported to, or maintained in, a location at a microtubule plus-end.
Identifier: GO:1904825
Synonyms: protein localisation to microtubule plus-end
Parent terms: is a protein localization to microtubule end
Child terms with annotated genes: protein localization to cytoplasmic microtubule plus-end (1)
Aspect: biological process
Evidence codes: IBA biological aspect of ancestor; IEA electronic annotation; ISO sequence orthology

Genes annotated directly (3):
- Dstl1 (dystonin like 1): involved in, IBA
- Gas2l1 (growth arrest-specific 2 like 1): involved in, ISO
- Gas2l2 (growth arrest-specific 2 like 2): involved in, IBA; IEA; ISO

Further genes annotated to more specific terms (1):
Abl1
